MAP2K7 (mitogen-activated protein kinase kinase 7)
Homo sapiens, KEA3, prePPI library

Content: binding partners predicted by PrePPI

Interacting proteins (591):
PDPK1, VCP, MAPK13, BTK, MAPK4, RAB6C, CCNE1, LMTK1, FGFR1, CRYAB, NLK, STK38, MAP4K2, MKNK1, CAMKK1, CDC42BPB, VSIG4, DUSP19, SRMS, HIPK4, MAPK9, RYK, NUAK1, PNCK, STK17B,
ABL1, TTBK1, PPP2CA, ERBB3, MAP3K11, SIK3, ATP5F1B, CDK9, CDKL1, PRKD1, HSPE1, DAXX, CCNO, RIOK3, CDK5R1, FYN, MAPK11, DYRK4, NRBP2, IGF1R, AXIN1, INSRR, GPS2, CLK4, CAMK2B,
IL1A, STAT3, MAST1, CDK5R2, ROCK2, PIM3, TBCK, PPP2R1A, MOS, DYRK1A, FLT1, CSNK2A1, EZR, BSG, CCNY, CDK19, BLK, PTK2B, ARR3, ALDOA, WNK1, CDK20, MAP3K13, PAK5, MEN1,
TRAF6, DCLK1, GRK4, TRIB1, MAP3K20, DUSP9, RUNX1T1, ERN2, TNK2, CDC42BPA, HSPH1, AKT2, MELK, DNAJA4, ACVR1C, STK40, HRAS, SEMA4C, AAK1, CDK10, MAST3, RIPK1, STK31, PTK6, GRK2,
MAP4K4, ULK3, GAK, PRKCB, WNK3, NEK2, TSSK1B, LATS2, TRIB2, CDK3, STK32A, PKM, DYNC2LI1, COQ8B, BRAF, STK3, PHKG1, KSR1, RAP1A, FRK, SUMO1, MAPK10, YWHAZ, YWHAG, ACVR1B,
UBC, BMX, MAPK6, CDK5, CAMK4, ULK1, FBXO6, CDK7, SBK1, TRAF4, GRK1, NKIRAS2, PRKCH, NTRK3, PHKG2, ULK4, CCNL2, MAPK8IP1, PRKD3, YWHAE, SQSTM1, CDK1, VRK1, HSP90AB1, ERN1,
BRF1, STK38L, PKN2, BTRC, CDC34, SPEG, RPL30, ELAVL1, STK11, SH2D3A, JUN, STK32C, PRKCD, CCND1, TSSK6, APP, IRAK1, TAOK2, DYRK3, DCLK3, MKNK2, SIK1, CAMK1, GNB2, TEX14,
CLK3, DUSP8, CDK12, RPS6KB2, YWHAQ, NEK5, TLK2, RPS6KB1, SCYL2, PIM1, NEK11, FGFR3, MAP2K2, DNAJA1, STK16, ARHGEF6, DYRK1B, LPXN, CSNK1D, ITK, CAMK2A, CCND3, CHEK1, RIPK3, FOXM1,
ERBB2, TRAF2, CPNE7, ABL2, BRCA1, TEC, WNK2, ALK, PLK4, PDCD6IP, CRKL, CILK1, TSSK2, CCM2, STK39, MAPK8IP2, CAMK1D, TRIB3, MARK4, TYK2, MAPK3, CAMK2D, PRDX1, CSK, WNK4,
EPHB3, NOD2, LYN, STRADB, RPS6KA2, MAPKAPK2, DIPK2A, NTRK1, STKLD1, PSKH1, CDK14, CDC42BPG, MIB2, DVL1, PRKAR2A, PRKAA1, HDAC1, CDK8, MAPKBP1, PLK3, SFN, EPHB6, C4BPB, CUL1, GADD45B,
PRKAG1, CIT, TAOK1, PTPA, HSPA4, EP300, TP73, AKT1, CDKL5, KSR2, ATP6V1B1, UHMK1, CDK17, MAPRE3, CDK13, SIK2, GRK5, PIK3R1, RPS6KA3, RIPK2, MAP3K1, MAP2K4, PSMD4, BUB1, ADRB2,
DMWD, PRKCA, DUSP22, NEK10, ARRB2, COQ8A, FKBP1A, SBK2, AHCY, CSNK1G2, CCND2, LMTK3, AMHR2, EIF2AK4, PAK1, TNIK, MAPKAPK3, H2AZ1, CDK18, MAP3K21, PFKL, STK33, MAP2K1, GSK3A, NUAK2,
PDPK2P, MAPK8IP3, KALRN, CDK11A, ROCK1, CUL2, STK4, MAPK1, FES, NOD1, MAP4K3, TAB1, DMPK, PRKCG, FEM1A, MID1, CCNG1, DDR2, PRKX, DUSP16, DUSP10, BCL10, HSPA5, TRIM28, CARD9,
VRK3, PRKACA, CSNK1G1, ATF4, AKT3, PDGFRB, CNPPD1, CUL4A, JAK3, STK36, OXSR1, PSKH2, MAP2K5, EPHA8, TTBK2, ATM, MAST2, ULK2, VRK2, CSNK2A3, PRP4K, HSPA4L, CAMKV, IGBP1, SRC,
MOK, EGFR, DVL3, DVL2, CCNT1, CAMK2G, TIE1, MAP2K7, CFLAR, PRKAR1B, GRK6, PLK1, PTK2, CCNC, CSNK1A1L, RARA, CDK2, PAK3, NAP1L1, LIMK2, TGFBR1, AP1M1, YES1, CDK16, PKMYT1,
FGFR4, HIPK3, DGKZ, NEK4, SRPK1, ACVRL1, DDR1, MAST4, YWHAB, MAP3K6, PRKAR2B, MAPK8, MASTL, PRKD2, CDK11B, CHEK2, MARK1, HSP90AA1, EPHA4, MYO3A, MAP3K7, IL1B, CLK2, RPS6KL1, PAK2,
RPS6KA1, PPP1R12C, CDKL2, PRKCZ, MAP3K4, NEK8, MAP3K5, GRB2, MEPCE, PKDCC, CSNK2A2, STRADA, GNAS, PAK4, NPR1, CCNF, JAK1, CCNA2, CASK, MAP3K10, GUCY2D, RAF1, BRSK2, EPHA5, MAPK14,
STK24, CDKL4, MARK2, SMAD3, PTPN11, HGS, MYC, AURKA, OS9, TLK1, TSC2, LRRK2, CSNK1G3, NCOR1, EPHA10, NIM1K, PIM2, MAP3K19, PRKACG, TLR4, MAP3K3, CCNK, MAP3K12, CAMTA2, MAP4K5,
PRKG2, SNW1, TESK1, ILK, DUSP6, IRAK2, CLK1, TNK1, HDAC3, RAD23A, SH2D3C, GNAI2, PRKAA2, TRIO, SRPK3, PRKCE, SGK2, DCLK2, GRK3, CSNK1A1, RET, NOTCH1, SHC1, TGFBR2, PKN1,
MAPK12, STK26, LIMK1, MAPKAPK5, GRK7, STAT1, HIPK2, FZR1, CCNB1, WDR5, FKBP1B, DLK1, ESR1, STRN4, TEK, JAK2, AURKC, INSR, PRKCQ, MAP2K3, MYLK2, GSK3B, BRD4, IKBKB, RAD23B,
FOXO1, HSF1, SNRK, MAK, NEK3, BMPR2, GRIN2B, EPHB2, STK25, EPHA7, MAP3K2, RPS6KA4, LMTK2, MATK, PIK3R4, TAOK3, EPHB1, FLT4, PRKACB, AXL, MAPRE1, DUSP3, DAPK3, RHOA, NEK6,
MUSK, SPACA1, EPHA1, RPS6KA6, ACVR2B, MYLK, CTNNB1, SCYL1, WEE2, DUSP4, SYK, PAK6, MARK3, CNKSR1, LATS1, PKN3, FGFR2, DYRK2, MAPK15, TSSK3, CDC5L, PRKCI, CDK6, MAP3K14, RXRA,
CDK4, HSPD1, ROR2, EPHA2, RPL27A, RAB6A, MMS19, MAP3K9, MAP3K8, ANTXR1, XPO1, NEK1, UBE2D3, EPHB4, BMPR1B, CSNK1E, POLG, GRIN1, PRKG1, INTS1, ARAF, MAPK7, PPP1R16A, NEK9, CAMK1G,
CAMKK2, STK35, MINK1, ROR1, CCNB2, CKS1B, EPHA3, MAP4K1, TSSK4, DBNL, NRBP1, TESK2, WDR6, SGK3, RPS6KC1, ILKAP
